ASG(WBbt:0005664)
Caenorhabditis elegans, WormEnrichr library Anatomic Associations WormBase 2018

Set type: genes associated with an anatomical structure

Genes (55):
arrd-4, bra-1, cank-26, che-7, clhm-1, cng-2, daf-25, dkf-2, dop-4, dyf-11, dyf-3, eat-4, efn-2, ets-5, flp-13, flp-21, flp-22, flp-6, fut-1, gcy-15, gcy-21, glb-5, hlh-29, ida-1, ins-1,
K07C11.10, kin-29, kvs-1, lin-11, mapk-15, mps-1, ncr-1, ncs-1, nhr-67, nhr-83, nphp-1, nphp-4, npr-1, npr-15, npr-5, odr-4, odr-8, olrn-1, ops-1, osm-3, osm-9, plc-1, pnc-1, sod-5, tax-2,
tbb-4, tyra-2, ugt-50, unc-30, Y55D5A.1
